Organism: Homo sapiens
Source: miEAA, miRTarBase mature

microRNAs (4):
- hsa-miR-155-5p
- hsa-miR-26b-5p
- hsa-miR-30c-5p
- hsa-miR-92a-3p

microRNA set: RPL39
